Organism: Mus musculus
Source: CellMarker 2.0
Tissue: Lymphoid tissue
Condition: normal

Marker genes (3):
- Cd3e (CD3 antigen, epsilon polypeptide): reported as CD3; company (PMID )
- Cd4 (CD4 antigen): company (PMID )
- Ptprc (protein tyrosine phosphatase receptor type C): company (PMID )

Cell type: CD4+ T helper cell, Lymphoid tissue
Cell Ontology: CL:0000492
